Therapeutic Target Database, literature-reported target

Drugs by highest clinical status
Investigative: ISIS 107612; ISIS 107676; ISIS 107681; ISIS 107652; ISIS 107642; Acetyl-Ile-Glu-Thr-Asp-aldehyde (inhibitor); Isoquinoline-1,3,4(2H)-trione (inhibitor)

Function: Binding to the adapter molecule FADD recruits it to either receptor. The resulting aggregate called death-inducing signaling complex (DISC) performs CASP8 proteolytic activation. The active dimeric enzyme is then liberated from the DISC and free to activate downstream apoptotic proteases. Proteolytic fragments of the N-terminal propeptide (termed CAP3, CAP5 and CAP6) are likely retained in the DISC. Cleaves and activates CASP3, CASP4, CASP6, CASP7, CASP9 and CASP10. May participate in the GZMB apoptotic pathways. Cleaves ADPRT. Hydrolyzes the small-molecule substrate, Ac-Asp-Glu-Val-Asp-|-AMC. Likely target for the cowpox virus CRMA death inhibitory protein. Isoform 5, isoform 6, isoform 7 and isoform 8 lack the catalytic site and may interfere with the pro-apoptotic activity of the complex. Most upstream protease of the activation cascade of caspases responsible for the TNFRSF6/FAS mediated and TNFRSF1A induced cell death.
EC number: EC 3.4.22.61
Class: mRNA target
Synonyms: MORT1-associated CED-3 homolog (mRNA); MCH5 (mRNA); MACH (mRNA); ICE-like apoptotic protease 5 (mRNA); FLICE (mRNA); FADD-like ICE (mRNA); FADD-homologous ICE/CED-3-like protease (mRNA); CASP-8 (mRNA); CAP4 (mRNA); Apoptotic protease Mch-5 (mRNA); Apoptotic cysteine protease (mRNA)
Gene: CASP8
Target: Caspase 8 messenger RNA (CASP8 mRNA)
